Relations of Homo sapiens SLC24A5 in curated interaction databases, through Pathway Commons

SLC24A5 interacts with ABCB10 (IntAct/BioGRID) [PMID 28514442, 33961781]; MEOX2 (BioGRID) [PMID 32296183]; SYVN1 (IntAct/BioGRID) [PMID 28514442]; TMEM186 (IntAct/BioGRID) [PMID 28514442, 33961781].